GO term: monocarboxylic acid transmembrane transporter activity
Species: Caenorhabditis elegans
Database: Gene Ontology annotations
Description: Enables the transfer of monocarboxylic acids from one side of a membrane to the other. A monocarboxylic acid is an organic acid with one COOH group.
Identifier: GO:0008028
Parent terms: is a carboxylic acid transmembrane transporter activity
Child terms with annotated genes: uronic acid transmembrane transporter activity (1); fatty acid transmembrane transporter activity (8); pyruvate transmembrane transporter activity (2)
Aspect: molecular function
Evidence codes: IBA biological aspect of ancestor

Genes annotated directly: enables, IBA (8):
gem-1, mct-1, mct-2, mct-3, mct-4, mct-5, mct-6, slcf-1

Further genes annotated to more specific terms (11):
- acs-20 (long-chain-fatty-acid--CoA ligase)
- acs-22 (Very long-chain fatty acid transport protein;long-chain-fatty-acid--CoA ligase)
- lbp-8 (Fatty acid-binding protein homolog 8)
- mpc-1 (putative mitochondrial pyruvate carrier 1)
- mpc-2 (putative mitochondrial pyruvate carrier 2)
- pmp-1 (ABC transporter domain-containing protein)
- pmp-2 (Peroxisomal Membrane Protein related)
- pmp-3 (ATP-binding cassette sub-family D member 4)
- pmp-4 (ABC transporter domain-containing protein)
- pmp-5 (ABC transmembrane type-1 domain-containing protein;ABC transporter domain-containing protein)
- slc-17.1 (Sialin)
